Organism: Schizosaccharomyces pombe
Source: PomBase single-locus phenotype annotations

Genes whose perturbation gives this phenotype (2):
- klp9 (kinesin-6 family microtubule motor protein Klp9): klp9+ (wild_type, Overexpression, microscopy) PMID:30806623
- cdc25 (protein tyrosine phosphatase Cdc25): cdc25-22 (amino_acid_mutation, Not assayed or wild type, microscopy) PMID:30806623

Further genes annotated to more specific terms (4):
- asp1 (inositol hexakisphosphate kinase/inositol pyrophosphate synthase)
- dis1 (TOG/XMAP215 microtubule plus end tracking polymerase Dis1)
- klp5 (kinesin-8 family plus-end directed microtubule motor Klp5)
- klp6 (kinesin-8 family plus-end directed microtubule motor Klp6)

Phenotype: increased rate of mitotic spindle elongation
A cellular process phenotype observed in the vegetative growth phase of the life cycle in which the rate, or speed, of mitotic spindle elongation is increased during miotic M phase.
Identifier: FYPO:0007958
Parent terms: is a abnormal mitotic spindle elongation
Child terms with annotated genes: increased rate of mitotic spindle elongation during anaphase B (2); increased rate of mitotic spindle elongation during anaphase A (2); increased rate of mitotic spindle elongation during prophase (1)
